Organism: Gallus gallus
Source: Gene Ontology annotations
Aspect: cellular component
Evidence codes: IBA biological aspect of ancestor; IEA electronic annotation; ISS sequence or structural similarity

Genes annotated directly (4):
- KHDC4 (KH domain containing 4, pre-mRNA splicing factor): colocalizes with, IBA; IEA; ISS
- CWC22 (CWC22 spliceosome associated protein homolog): part of, IEA; ISS
- TFIP11 (tuftelin interacting protein 11): part of, ISS; IEA
- DDX41 (DEAD-box helicase 41): colocalizes with, IEA | part of, IBA

Genes annotated directly: part of, IEA (72):
- API5 (apoptosis inhibitor 5)
- AQR
- BCAS2 (BCAS2 pre-mRNA processing factor)
- BCLAF3 (BCLAF1 and THRAP3 family member 3)
- BUD13 (BUD13 homolog)
- CASC3 (cancer susceptibility candidate 3)
- CCDC94 (coiled-coil domain containing 94)
- CDC40 (cell division cycle 40)
- CIR1 (corepressor interacting with RBPJ, 1)
- CRNKL1 (crooked neck pre-mRNA splicing factor 1)
- CWC15 (CWC15 spliceosome associated protein homolog)
- CWC25 (CWC25 spliceosome associated protein homolog)
- CWF19L2 (CWF19 like cell cycle control factor 2)
- DHX8 (DEAH-box helicase 8)
- EFTUD2 (elongation factor Tu GTP binding domain containing 2)
- GEMIN2 (gem nuclear organelle associated protein 2)
- HNRNPM (heterogeneous nuclear ribonucleoprotein M)
- ISY1 (ISY1 splicing factor homolog)
- KIN (Kin17 DNA and RNA binding protein)
- LOC121108097 (probable ATP-dependent RNA helicase DDX23)
- LSM4 (LSM4 homolog, U6 small nuclear RNA and mRNA degradation associated)
- PDCD7 (programmed cell death 7)
- PHF5A (PHD finger protein 5A)
- PLRG1 (pleiotropic regulator 1)
- PPIE (peptidylprolyl isomerase E)
- PPIL1 (peptidylprolyl isomerase like 1)
- PPIL2 (peptidylprolyl isomerase like 2)
- PPIL4 (peptidylprolyl isomerase like 4)
- PPWD1 (peptidylprolyl isomerase domain and WD repeat containing 1)
- PRKRIP1 (PRKR interacting protein 1 (IL11 inducible))
- PRPF18 (pre-mRNA processing factor 18)
- PRPF19 (pre-mRNA processing factor 19)
- PRPF3 (pre-mRNA processing factor 3)
- PRPF4 (pre-mRNA processing factor 4)
- PRPF6 (pre-mRNA processing factor 6)
- PRPF8 (pre-mRNA processing factor 8)
- PSME3IP1 (proteasome activator subunit 3 interacting protein 1)
- PTBP2 (polypyrimidine tract binding protein 2)
- RAB33A (RAB33A, member RAS oncogene family)
- RBM17 (RNA binding motif protein 17)
- RBM22 (RNA binding motif protein 22)
- SCNM1 (sodium channel modifier 1)
- SF3A1 (splicing factor 3a subunit 1)
- SF3A2 (splicing factor 3a subunit 2)
- SF3A3 (splicing factor 3a subunit 3)
- SF3B1 (splicing factor 3b subunit 1)
- SF3B3 (splicing factor 3b subunit 3)
- SF3B4 (splicing factor 3b subunit 4)
- SF3B5 (splicing factor 3b subunit 5)
- SF3B6 (splicing factor 3b subunit 6)
- SNRNP200 (small nuclear ribonucleoprotein U5 subunit 200)
- SNRNP35 (small nuclear ribonucleoprotein U11/U12 subunit 35)
- SNRNP40 (small nuclear ribonucleoprotein U5 subunit 40)
- SNRNP48 (small nuclear ribonucleoprotein U11/U12 subunit 48)
- SNRPB2 (small nuclear ribonucleoprotein polypeptide B2)
- SNRPC (small nuclear ribonucleoprotein polypeptide C)
- SNRPD2 (small nuclear ribonucleoprotein D2 polypeptide)
- SNRPD3 (small nuclear ribonucleoprotein D3 polypeptide)
- SNRPE (small nuclear ribonucleoprotein polypeptide E)
- SNRPF (small nuclear ribonucleoprotein polypeptide F)
- SNRPGP15 (small nuclear ribonucleoprotein polypeptide G pseudogene 15)
- SNRPN (small nuclear ribonucleoprotein polypeptide N)
- SNW1 (SNW domain containing 1)
- SRSF2 (serine and arginine rich splicing factor 2)
- SYF2 (SYF2 pre-mRNA splicing factor)
- USP39 (ubiquitin specific peptidase 39)
- WAC (WW domain containing adaptor with coiled-coil)
- WBP4 (WW domain binding protein 4)
- WDR70 (WD repeat domain 70)
- ZMAT2 (zinc finger matrin-type 2)
- ZMAT5 (zinc finger matrin-type 5)
- ZNF830 (zinc finger protein 830)

Genes annotated directly: part of, IBA; IEA (11):
- BUD31 (BUD31 homolog)
- CACTIN (cactin, spliceosome C complex subunit)
- CTNNBL1 (catenin beta like 1)
- DHX15 (DEAH-box helicase 15)
- FAM32A (family with sequence similarity 32 member A)
- SLU7 (SLU7 homolog, splicing factor)
- SNIP1 (Smad nuclear interacting protein 1)
- SNRPA1 (small nuclear ribonucleoprotein A')
- SRRM1 (serine and arginine repetitive matrix 1)
- TRA2B (transformer 2 beta homolog)
- U2AF1 (U2 small nuclear RNA auxiliary factor 1)

Genes annotated directly: part of, IBA (12):
- ZRSR2 (zinc finger CCCH-type, RNA binding motif and serine/arginine rich 2)
- MAGOH (mago homolog, exon junction complex core component)
- CLNS1A (chloride nucleotide-sensitive channel 1A)
- DHX40 (DEAH-box helicase 40)
- DNAJC17 (DnaJ heat shock protein family (Hsp40) member C17)
- C9orf78 (C9orf78 homolog)
- NCL (nucleolin)
- A0A8V0XTZ4
- TRA2A (transformer 2 alpha homolog)
- DHX32 (DEAH-box helicase 32 (putative))
- CDC5L (cell division cycle 5 like)
- GPKOW (G-patch domain and KOW motifs)

Further genes annotated to more specific terms (37):
- FAM179B (family with sequence similarity 179 member B)
- MFAP1 (microfibrillar associated protein 1)
- PRPF4B (pre-mRNA processing factor 4B)
- SMU1
- RBM41 (RNA binding motif protein 41)
- DDX5 (DEAD-box helicase 5)
- PNN (pinin, desmosome associated protein)
- HNRNPA3 (heterogeneous nuclear ribonucleoprotein A3)
- A0A8V0YUS2
- LSM3 (LSM3 homolog, U6 small nuclear RNA and mRNA degradation associated)
- HNRNPA1 (heterogeneous nuclear ribonucleoprotein A1)
- LUC7L (LUC7 like)
- RBMXL1 (RBMX like 1)
- SRSF1 (serine and arginine rich splicing factor 1)
- DDX42 (DEAD-box helicase 42)
- UPF1 (UPF1, RNA helicase and ATPase)
- PRPF40A (PRP40 pre-mRNA processing factor 40 homolog A (S. cerevisiae))
- PRPF38A (pre-mRNA processing factor 38A)
- A0A8V0X8W5
- SKIV2L2 (Ski2 like RNA helicase 2)
- YBX1 (Y-box binding protein 1)
- PRPF38B (pre-mRNA processing factor 38B)
- ZCCHC8 (zinc finger CCHC-type containing 8)
- ADAR (adenosine deaminase, RNA specific)
- RNF113B (ring finger protein 113B)
- EIF4A3 (eukaryotic translation initiation factor 4A3)
- CCDC12 (coiled-coil domain containing 12)
- SDE2 (SDE2 telomere maintenance homolog)
- PPIL3 (peptidylprolyl isomerase like 3)
- FRG1BP (FSHD region gene 1 family member B, pseudogene)
- RNPC3 (RNA binding region (RNP1, RRM) containing 3)
- HNRNPU (heterogeneous nuclear ribonucleoprotein U)
- ZCRB1 (zinc finger CCHC-type and RNA binding motif containing 1)
- GPATCH1 (G-patch domain containing 1)
- HTATSF1 (HIV-1 Tat specific factor 1)
- DGCR14 (DiGeorge syndrome critical region gene 14)
- CCDC84 (coiled-coil domain containing 84)

GO term: spliceosomal complex
Any of a series of ribonucleoprotein complexes that contain snRNA(s) and small nuclear ribonucleoproteins (snRNPs), and are formed sequentially during the spliceosomal splicing of one or more substrate RNAs, and which also contain the RNA substrate(s) from the initial target RNAs of splicing, the splicing intermediate RNA(s), to the final RNA products. During cis-splicing, the initial target RNA is a single, contiguous RNA transcript, whether mRNA, snoRNA, etc., and the released products are a spliced RNA and an excised intron, generally as a lariat structure. During trans-splicing, there are two initial substrate RNAs, the spliced leader RNA and a pre-mRNA.
Identifier: GO:0005681
Synonyms: spliceosome complex
Parent terms: is a nuclear protein-containing complex; is a ribonucleoprotein complex
Child terms with annotated genes: U2-type spliceosomal complex (75); U12-type spliceosomal complex (41); supraspliceosomal complex (2); prespliceosome (11); precatalytic spliceosome (45); catalytic step 1 spliceosome (52); catalytic step 2 spliceosome (69); post-mRNA release spliceosomal complex (28); post-spliceosomal complex (28)
